# calcium-mediated signaling

Organism: Danio rerio
Source: Gene Ontology annotations
Aspect: biological process
Evidence codes: IBA biological aspect of ancestor; IEA electronic annotation; IMP mutant phenotype; ISS sequence or structural similarity

Any intracellular signal transduction in which the signal is passed on within the cell via calcium ions.

Genes annotated directly (4):
- bcl2l10 (BCL2 like 10): acts upstream of or within, IMP PMID:24518293
- rcan2 (regulator of calcineurin 2): involved in, IEA; IBA
- mcu (mitochondrial calcium uniporter): involved in, ISS
- selenon (selenoprotein N): involved in, IMP PMID:18713863

Genes annotated directly: involved in, IEA (15):
- itpr1b (inositol 1,4,5-trisphosphate receptor, type 1b)
- ryr2a (ryanodine receptor 2a (cardiac))
- grik2 (glutamate ionotropic receptor kainate type subunit 2)
- mcoln1a (mucolipin TRP cation channel 1a)
- ryr1a (ryanodine receptor 1a (skeletal))
- mcoln3a (mucolipin TRP cation channel 3a)
- itpr2 (inositol 1,4,5-trisphosphate receptor, type 2)
- itpr3 (inositol 1,4,5-trisphosphate receptor, type 3)
- rcan1b (regulator of calcineurin 1b)
- trpm2 (transient receptor potential cation channel, subfamily M, member 2)
- ryr1b (ryanodine receptor 1b (skeletal))
- itpr1a (inositol 1,4,5-trisphosphate receptor, type 1a)
- mcoln3b (mucolipin TRP cation channel 3b)
- ryr3 (ryanodine receptor 3)
- ryr2b (ryanodine receptor 2b (cardiac))

Genes annotated directly: involved in, IBA (31):
ackr3a, ackr4a, ackr4b, ccr12a, ccr12b.2, ccr2, ccr6a, ccr6b, ccr9a, ccr9b, cxcr2, cxcr3.1, cxcr3.2, cxcr3.3, ksr2, ncalda, ncaldb, p2ry11, ppp1r9a, ppp1r9ala, ppp1r9alb, ppp1r9ba, rxfp3.2a, rxfp3.3a1, rxfp3.3a2,
rxfp3.3a3, samd14, si:cabz01093077.1, si:ch211-207g17.3, xcr1a.1, xcr1b.3

Further genes annotated to more specific terms (16):
camkk1a casq1a casq1b desma nfam1 nfatc2a nfatc2b pkd2 ppp3ca ppp3cb ppp3cca ppp3ccb ppp3r1a si:dkey-28b4.8 tmem161b wtip

Identifier: GO:0019722
Synonyms: calcium ion signaling; calcium signaling; calcium signalling; calcium-mediated signalling
Parent terms: is a intracellular signaling cassette
Child terms with annotated genes: regulation of cardiac muscle contraction by calcium ion signaling (5); regulation of skeletal muscle contraction by calcium ion signaling (2); CAMKK-AMPK signaling cascade (1); calcineurin-mediated signaling (8)
